Organism: Homo sapiens
Source: Orphanet rare diseases and associated genes

Associated genes (1):
- KIT (KIT proto-oncogene, receptor tyrosine kinase): disease-causing somatic mutation(s), PMID:14695343

Disease: Testicular seminomatous germ cell tumor
Testicular seminomatous germ cell tumor is a rare testicular germ cell tumor, most commonly presenting with a painless mass in the scrotum, with a very high cure rate if caught in the early stages.
Identifier: ORPHA:842
Parent terms: is a Germ cell tumor of testis
